Disease: autosomal dominant nonsyndromic deafness 44
Species: Mus musculus
Database: Alliance of Genome Resources disease annotations
Description: An autosomal dominant nonsyndromic deafness that is characterized postlingual onset with low to mild frequency progressive hearing loss and has material basis in mutation in the CCDC50 gene on chromosome 3q28.
Identifier: DOID:0110569
Synonyms: autosomal dominant deafness 44; AUTOSOMAL DOMINANT NONSYNDROMIC HEARING LOSS 44; CCDC50-RELATED CONDITION; DFNA44
Parent terms: is a autosomal dominant nonsyndromic deafness
Evidence codes: IEA electronic annotation

Associated genes (1):
- Ccdc50 (coiled-coil domain containing 50): implicated via orthology, IEA based on CCDC50 (Hsa)
